paranasal
Homo sapiens, Harmonizome dataset GeneRIF Biological Term Annotations

Set type: biological term
Association: gene-biological term associations from literature-supported statements describing functions of genes
Measurement: association by literature curation

Genes (11):
BIRC5, BRMS1, EGFR, FHIT, HMGB1, MKI67, PON1, PTGS2, TP53, TP63, TP73
